hsa-miR-3682-5p
Homo sapiens, Harmonizome dataset TargetScan Predicted Conserved microRNA Targets

Link: http://www.targetscan.org/cgi-bin/targetscan/vert_70/targetscan.cgi?mirg=hsa-miR-3682-5p
Set type: microRNA
Association: target gene-microRNA associations predicted using conserved miRNA seed sequences
Measurement: association by computational motif search

Genes (250):
TTLL11, HAND2, ARHGEF9, ACTL6B, BEAN1, TP53BP2, ZNF319, CNKSR2, C1orf94, FABP2, MTCL3, AASDHPPT, KL, ANOS1, KANSL2, POLI, ANK3, FGB, STIM2, HDAC2, DUSP8, VAV3, SMC6, ZNF764, AGTR2,
CLEC12B, NHSL3, CSMD3, RASSF3, RGS4, IMPACT, WDFY3, HNF1B, CREB1, SERBP1, CADM1, TMPRSS11BNL, HACE1, EEA1, RUNDC1, GAL3ST1, SPRED1, ATXN2, HOXB6, CYBRD1, EML1, NRN1, DZIP1, XPO5, BAHD1,
MGAT4A, SELENOI, METTL8, SPIN1, CENPP, NUDT21, EIF5, ENY2, TMEM100, ARID5B, CR1, WWC1, TSHZ3, RPRD1B, MAMLD1, NOMO3, CISD2, NOMO1, GPC4, FBXW11, ZMYM4, PUM1, SCARB2, SP6, WDR26,
FEM1C, EMX2, MAPK1IP1L, TLR8, APC, CDKN1A, ATL2, SECISBP2L, MSMO1, DTWD2, B4GALT5, GPC6, APOOL, LRRFIP1, MPDZ, EEIG2, GGACT, PDIA6, RAB3IP, PERP, DKK2, RPS6KA4, KCTD9, EXPH5, SGK3,
IFT70A, CSNK1E, MDM2, CUX1, C8orf44-SGK3, USP38, ARFGEF1, SMARCA5, NREP, STYX, RBM43, RTCA, GALNT1, GDAP1L1, DCAF7, GRIK3, PAFAH1B1, AK4, UBE2N, CSK, ADCYAP1, MICU3, SLC4A4, SNX24, SLC6A15,
CPNE5, CEP85L, MXD4, CTNNB1, RXRB, CHST15, CNN3, WIZ, MAB21L1, EDRF1, MSRB3, LYSMD1, VPS4B, BEND3, OPCML, BRWD3, TENM3, CTBP2, EIF2S3, APBA1, GID4, E2F3, FERMT2, TRMT1L, HOXA5,
ZBTB34, ATP2C1, KLHDC8B, TRIR, GPD1, PHC3, LPAR1, RAB1A, PLXDC1, PTCH1, SP8, MYNN, CCDC88A, C1orf21, TBC1D15, KCNG3, COL5A2, GOLM2, MTF2, GIPC2, BMP1, RABL3, NOL4, TIAL1, ANKFY1,
MORF4L2, SMOC1, TSC22D1, RHOQ, NRAS, PHAX, BCLAF1, SPTSSB, TMEM207, NFIB, ERF, ENPP1, ANKRD52, MTSS2, WDR5B, LONRF2, IQSEC1, ZNRF3, MIER1, CD80, SALL2, NRK, UBE2W, PRPF40A, OSR1,
FBXW7, TNS1, PRMT2, TSLP, GPR83, VCAN, ZDBF2, MTMR2, SPARC, ZMIZ1, WAPL, ARFIP2, SLC7A14, FRMPD4, LCP1, DNAJC27, DIP2B, SOWAHC, POM121C, ASB4, CELF2, KLF6, POM121, MTMR3, ATOH8,
DCUN1D5, SYNJ2BP, UBA6, DCC, NPLOC4, LSAMP, ZNF605, QKI, TENT4B, RPS6KA3, USP45, PRTG, TXLNB, TBC1D30, PPP1R2, DNM3, NADK2, NFIA, BCL2, TSHZ2, BCL2L15, SC5D, IGF2BP1, INO80D, MFAP3
